NFKB2 (Homo sapiens): relations recorded in MSigDB transcription factor motif sets

NFKB2 has its expression controlled by CREB1; E4F1; FOXN1; GATA4; HOXA9; MAZ; MEIS1; POU3F1; REL; RELA; SMAD4; SP1; SPI1; SPZ1; TEAD1.